GRB7 (Homo sapiens): relations recorded in curated interaction databases

GRB7 interacts with A1BG (IntAct/BioGRID) [PMID 21900206]; ABCF2 (BioGRID) [PMID 34718347]; ACACA (BioGRID) [PMID 34718347]; AGAP1 (IntAct/BioGRID) [PMID 21900206]; ALK (IntAct) [PMID 14968112]; AP2A1 (BioGRID) [PMID 34718347]; AR (IntAct/BioGRID) [PMID 24728074]; ASPH (BioGRID) [PMID 34718347]; ATP5F1B (IntAct/BioGRID) [PMID 21900206]; BRIX1 (IntAct/BioGRID) [PMID 31980649]; C19orf53 (IntAct/BioGRID) [PMID 31980649]; C1orf35 (IntAct/BioGRID) [PMID 31980649]; CALM1 (BIND/IntAct/BioGRID) [PMID 15806159]; CALM2 (BIND/IntAct/BioGRID) [PMID 15806159]; CALM3 (BIND/IntAct/BioGRID) [PMID 15806159]; CAPRIN1 (BioGRID) [PMID 32360748]; CAV1 (HPRD) [PMID 11075810]; CCDC6 (BioGRID) [PMID 8631863]; CCT7 (BioGRID) [PMID 32360748]; CKAP4 (BioGRID) [PMID 34718347]; CORO1C (BioGRID) [PMID 34718347]; CPNE6 (IntAct/BioGRID) [PMID 21900206]; CREBRF (IntAct/BioGRID) [PMID 32296183]; CXCR6 (BioGRID) [PMID 31980649]; DDB1 (BioGRID) [PMID 34718347].
GRB7 interacts with DDX24 (BioGRID) [PMID 34718347]; DHX15 (BioGRID) [PMID 34718347]; DOCK7 (IntAct/BioGRID) [PMID 21900206]; DYNC1I1 (IntAct/BioGRID) [PMID 21900206]; EGFR (BioGRID/HPRD) [PMID 9710451, 22973453, 34718347]; EIF2B4 (BioGRID) [PMID 34718347]; EIF4B (BioGRID) [PMID 32360748]; EPHB1 (IntAct/BioGRID) [PMID 12223469]; ERBB2 (IntAct/BioGRID) [PMID 7907978, 9079677, 12061724, 12975581, 16273093, 17875712 and 1 more]; ERBB3 (IntAct/BioGRID/HPRD) [PMID 9516479, 16273093, 22973453, 24189400]; ERBB4 (IntAct/BioGRID) [PMID 22973453, 29290818]; FAM124B (IntAct/BioGRID) [PMID 32296183]; FARSA (BioGRID) [PMID 32360748]; FAT1 (BioGRID) [PMID 34718347]; FCHO1 (IntAct/BioGRID) [PMID 32296183]; FGB (IntAct/BioGRID) [PMID 21900206]; FLAD1 (IntAct/BioGRID) [PMID 21900206]; G3BP2 (BioGRID) [PMID 32360748]; GEMIN4 (BioGRID) [PMID 34718347]; GIGYF1 (BioGRID) [PMID 16037382]; GIGYF2 (BioGRID) [PMID 16037382]; GNB2 (IntAct/BioGRID) [PMID 21900206]; GNL3 (BioGRID) [PMID 34718347]; GRB2 (HPRD) [PMID 10377264]; GTPBP4 (BioGRID) [PMID 34718347].
GRB7 interacts with H1-2 (BioGRID) [PMID 34718347]; HADHB (IntAct/BioGRID) [PMID 21900206]; HAX1 (IntAct) [PMID 20665473]; HDAC2 (BioGRID) [PMID 32360748]; HNRNPD (BioGRID) [PMID 34718347]; HNRNPDL (BioGRID) [PMID 34718347]; HNRNPM (BioGRID) [PMID 32360748]; HNRNPUL1 (BioGRID) [PMID 34718347]; HP1BP3 (BioGRID) [PMID 34718347]; HSPA8 (BioGRID) [PMID 32360748]; IARS1 (BioGRID) [PMID 34718347]; INSR (BioGRID/HPRD) [PMID 10803466]; KCTD6 (IntAct/BioGRID) [PMID 25416956, 32296183]; KIF23 (BioGRID) [PMID 34718347]; KIT (IntAct/BioGRID/HPRD) [PMID 10377264, 12444928, 24728074]; KMT2B (IntAct/BioGRID) [PMID 21900206]; KRAS (IntAct) [PMID 29290818]; LAX1 (IntAct/BioGRID) [PMID 25416956, 31515488, 32296183]; LTV1 (BioGRID) [PMID 32360748]; LUC7L3 (BioGRID) [PMID 32360748]; LY6G6F (IntAct/BioGRID/HPRD) [PMID 12852788]; MAP3K14 (HPRD) [PMID 12853971]; MCAT (IntAct/BioGRID) [PMID 31980649]; MET (IntAct/BioGRID) [PMID 24728074, 34718347]; MMS19 (BioGRID) [PMID 34718347].
GRB7 interacts with MRPS10 (IntAct/BioGRID) [PMID 31980649]; MRPS14 (IntAct/BioGRID) [PMID 31980649]; MRPS2 (IntAct/BioGRID) [PMID 31980649]; MRPS21 (IntAct/BioGRID) [PMID 31980649]; MRPS24 (IntAct/BioGRID) [PMID 31980649]; MRPS26 (IntAct/BioGRID) [PMID 31980649]; MRPS27 (IntAct/BioGRID) [PMID 31980649]; MRPS34 (IntAct/BioGRID) [PMID 31980649]; MRPS35 (IntAct/BioGRID) [PMID 31980649]; MRPS5 (IntAct/BioGRID) [PMID 31980649]; MRPS7 (IntAct/BioGRID) [PMID 31980649]; MSH2 (IntAct/BioGRID) [PMID 21900206]; MSH6 (BioGRID) [PMID 34718347]; MTDH (BioGRID) [PMID 34718347]; MTOR (BioGRID) [PMID 34718347]; MYBBP1A (BioGRID) [PMID 34718347]; NAT10 (BioGRID) [PMID 34718347]; NCAPD2 (BioGRID) [PMID 34718347]; NEMF (IntAct/BioGRID) [PMID 31980649]; NOC2L (IntAct/BioGRID) [PMID 31980649, 34718347]; NOP2 (BioGRID) [PMID 34718347]; NPM1 (IntAct/BioGRID) [PMID 14968112]; NUMA1 (BioGRID) [PMID 34718347]; OLIG1 (IntAct/BioGRID) [PMID 25814554]; PCM1 (BioGRID) [PMID 8631863].
GRB7 interacts with PDGFRB (IntAct/BioGRID) [PMID 8940081]; PDHB (IntAct/BioGRID) [PMID 21900206]; PHAX (IntAct/BioGRID) [PMID 21900206]; PICK1 (IntAct/BioGRID) [PMID 32296183]; PKM (IntAct/BioGRID) [PMID 21900206, 24606918]; PLK1 (BioGRID) [PMID 34718347]; PLOD1 (BioGRID) [PMID 34718347]; POLR2L (IntAct/BioGRID) [PMID 31980649]; PPIL4 (BioGRID) [PMID 32360748]; PPP1CC (BioGRID) [PMID 34718347]; PRC1 (BioGRID) [PMID 34718347]; PRPF19 (BioGRID) [PMID 34718347]; PSMD3 (BioGRID) [PMID 32360748]; PTBP1 (BioGRID) [PMID 32360748]; PTK2 (IntAct/BioGRID/HPRD) [PMID 10446223, 11119718, 25814554]; PTPN11 (DIP) [PMID 8622870]; PUF60 (BioGRID) [PMID 32360748]; PURB (IntAct/BioGRID) [PMID 31980649]; RACGAP1 (BioGRID) [PMID 34718347]; RANBP2 (BioGRID) [PMID 34718347]; RARA (BioGRID) [PMID 14968112]; RARS1 (BioGRID) [PMID 34718347]; RBM10 (BioGRID) [PMID 32360748]; RBM14 (BioGRID) [PMID 32360748]; RET (BioGRID/HPRD) [PMID 8631863].
GRB7 interacts with RFC1 (BioGRID) [PMID 34718347]; RFC4 (BioGRID) [PMID 34718347]; RIN1 (BioGRID) [PMID 34718347]; RIOK2 (IntAct/BioGRID) [PMID 31980649]; RIOK3 (IntAct/BioGRID) [PMID 31980649]; RIOX2 (IntAct/BioGRID) [PMID 31980649]; RND1 (IntAct/BioGRID/HPRD) [PMID 10664463]; RPAP1 (BioGRID) [PMID 31980649]; RPF2 (IntAct/BioGRID) [PMID 31980649]; RPL10 (IntAct/BioGRID) [PMID 31980649]; RPL10L (IntAct/BioGRID) [PMID 31980649]; RPL12 (IntAct/BioGRID) [PMID 31980649]; RPL13A (IntAct/BioGRID) [PMID 31980649]; RPL14 (IntAct/BioGRID) [PMID 31980649]; RPL15 (IntAct/BioGRID) [PMID 31980649]; RPL18 (IntAct/BioGRID) [PMID 31980649]; RPL19 (IntAct/BioGRID) [PMID 31980649]; RPL23A (IntAct/BioGRID) [PMID 31980649]; RPL27 (IntAct/BioGRID) [PMID 31980649]; RPL31 (IntAct/BioGRID) [PMID 31980649, 34718347]; RPL32 (IntAct/BioGRID) [PMID 31980649]; RPL35 (IntAct/BioGRID) [PMID 31980649]; RPL35A (IntAct/BioGRID) [PMID 31980649]; RPL37A (IntAct/BioGRID) [PMID 31980649]; RPL39 (IntAct/BioGRID) [PMID 31980649].
GRB7 interacts with RPL39P5 (IntAct) [PMID 31980649]; RPL4 (IntAct/BioGRID) [PMID 31980649]; RPL6 (IntAct/BioGRID) [PMID 31980649]; RPLP1 (BioGRID) [PMID 34718347]; RPN1 (BioGRID) [PMID 32360748]; RPP25L (IntAct/BioGRID) [PMID 31980649]; RPS2 (IntAct/BioGRID) [PMID 21900206]; RPTOR (BioGRID) [PMID 34718347]; RRP12 (BioGRID) [PMID 34718347]; RRP1B (BioGRID) [PMID 34718347]; RSL1D1 (IntAct/BioGRID) [PMID 31980649]; SDHA (BioGRID) [PMID 32360748]; SETDB1 (IntAct/BioGRID) [PMID 21900206]; SFN (IntAct/BioGRID) [PMID 15778465]; SHC1 (BioGRID/HPRD) [PMID 7907978, 8940081]; SNRNP200 (BioGRID) [PMID 34718347]; SOS2 (IntAct) [PMID 29290818]; SRP14 (BioGRID) [PMID 34718347]; SRSF6 (BioGRID) [PMID 34718347]; STAC3 (IntAct/BioGRID) [PMID 32296183]; STAU1 (BioGRID) [PMID 32360748, 34718347]; TBL2 (BioGRID) [PMID 34718347]; TCF12 (IntAct/BioGRID) [PMID 32296183]; TCF25 (BioGRID) [PMID 34718347]; TEK (HPRD) [PMID 10521483].
GRB7 interacts with TGM5 (IntAct/BioGRID) [PMID 32296183]; TLE1 (IntAct/BioGRID) [PMID 21900206]; TMSB4X (IntAct/BioGRID) [PMID 21900206]; TNPO3 (BioGRID) [PMID 34718347]; TOP1 (BioGRID) [PMID 34718347]; TPX2 (BioGRID) [PMID 34718347]; TRIM36 (IntAct/BioGRID) [PMID 25416956]; TRIM43 (IntAct/BioGRID) [PMID 32296183]; USP10 (BioGRID) [PMID 34718347]; USP2 (IntAct/BioGRID) [PMID 32296183]; ZBTB16 (IntAct/BioGRID) [PMID 21900206]; ZNHIT1 (IntAct/BioGRID) [PMID 25814554]; ZRANB1 (BioGRID) [PMID 35944360].
GRB7 is in a complex with PTK2 (CORUM) [PMID 10446223].